Organism: Bos taurus
Source: Gene Ontology annotations
Aspect: biological process
Evidence codes: IEA electronic annotation

Genes annotated directly: involved in, IEA (8):
SDR16C5, IL17A, KRT2, FERMT1, NFKBIZ, EREG, WNT16, KLK8

GO term: keratinocyte proliferation
The multiplication or reproduction of keratinocytes, resulting in the expansion of a cell population. Keratinocytes are epidermal cells which synthesize keratin and undergo a characteristic change as they move upward from the basal layers of the epidermis to the cornified (horny) layer of the skin.
Identifier: GO:0043616
Parent terms: is a epithelial cell proliferation
